# response to isoquinoline alkaloid

Organism: Homo sapiens
Source: Harmonizome dataset GO Biological Process Annotations 2023
Set type: biological process
Association: gene-biological process associations from curated gene annotations
Measurement: association by literature curation

Any process that results in a change in state or activity of a cell or an organism (in terms of movement, secretion, enzyme production, gene expression, etc.) as a result of an isoquinoline alkaloid stimulus. An isoquinoline alkaloid is any member of a group of compounds with the heterocyclic ring structure of benzo(c)pyridine which is a structure characteristic of the group of opium alkaloids. (Gene Ontology, GO_0014072)

Genes (3):
DRD2, DRD3, PRKCG

Link: http://amigo.geneontology.org/amigo/term/GO_0014072
